# BL7041 (NFKB2)

Organism: Homo sapiens
Source: Harmonizome dataset NURSA Protein Complexes
Set type: protein complex
Association: protein-protein complex associations by identification of protein in complex recovered using IP-MS
Measurement: protein complex by immuno-precipitation followed by mass spectrometry

Genes (309):
SMARCC2 CLTC TRIP13 POU2F3 DNM2 TAF10 PRDX1 LIG3 HNRNPA2B1 HSPA5 TUBGCP2 NUP93 HSPD1 DSP DDIT4 TUBGCP6 RXRB IPO5 RAVER1 ACTG2 SNRPA1 DIAPH1 MAGED2 HSP90B1 CCAR1
IQGAP1 ACTG1 NUMA1 CMAS PDXDC1 ENO1 NUP107 UBTF SMC1A SART1 MARS1 PRC1 TUBB4B NONO TRIM21 HEATR1 HNRNPK ABCF3 NOL7 RBM10 DDX17 HSPA8 MTA2 CLASP2 TPI1
EIF4A2 TCOF1 YWHAB TOP2B API5 FAF1 UBE2Z EWSR1 C9 ELP4 NFKB1 TRIM28 KIF23 CTNND1 EIF4A3 KHDRBS1 HNRNPU TSG101 SP1 FEN1 POLDIP3 TUBB7P SEMA3D RBM39 NOLC1
CKAP5 MATR3 TPR FGB RACGAP1 XPO1 ELOA PSMA5 RELB DDX46 RFX7 PRKDC HNRNPA3 NELFA DDX5 NDRG1 NUP153 HLTF RPRD2 BAG6 ZC3HC1 SF3A1 TIAL1 DMD DDX19A
TXN SNRNP200 DUSP9 CHERP EEF1A1 KPNA2 MKI67 SEMA6C POLR1E MYH9 DDX52 SMARCA5 RUVBL2 RAD50 TUBB SRP14 KPNA5 HDAC1 RPL11 PARP1 TBL1Y HSP90AB1 WDR36 RFC2 POLR1A
RFX5 REL KNSTRN ANKRD62 WAPL EIF2S3 DDX3Y DDB1 TNPO2 PDCD6IP BYSL TANC1 LDHA RFC3 HSPA1L RBM25 PCBP3 PDCD10 C4B SCAF8 LMNA TUBB2A ARF3 HSP90AA1 COIL
DSG1 TOP2A HSPA1B PLIN3 MRE11 EHD4 HSPA6 PBRM1 INF2 KIFC1 CCT8 MAP2K1 ACTL6A AHNAK2 GTF2H4 CLASP1 SEPTIN2 HNRNPM CSE1L RGPD4 WRNIP1 UBA52 DIDO1 LAS1L DNAJA1
CDC5L FHL3 NELFB HMG20B KPNA6 TAF6 SMARCA4 PCBP1 NOP9 TKT PRPF40A RBM14 EIF4G1 RELA KARS1 HDAC2 U2AF1 WDR82 HSPB1 NEDD1 EEF1A2 CCAR2 RAB33B KPNA1 CAPZA1
GAPDH SBNO1 TUBGCP4 TUBA3E HNRNPF EIF4A1 CNOT1 TBL3 MUC16 HNRNPR RUVBL1 TWF1 SFPQ ELAVL1 GATAD2B ELOC CHTF18 NFKB2 RIF1 TUBA1C PRPF8 MZT2B CCT7 CCT5 GTF2I
CHD8 DOCK5 PDS5A PNO1 DHX15 NHP2 SYDE1 HCFC1 PTBP3 KIF22 ATXN10 HNRNPH1 DNM1L CNOT9 DNM3 RPA2 VIM NCOR1 SMU1 TARDBP HNRNPD LRRN1 FIP1L1 USO1 ANXA2
ARHGEF2 RANBP2 PSPC1 TUBG2 TMPO BAIAP2L2 DDX39A COPA UBA1 TUBB6 ZNF148 FUS TUBG1 RANGAP1 PATL1 PIAS1 ACTR5 SMC3 POLR1C NFATC2IP DDX23 NR2C2 SF3B4 XRCC6 CBX8
GTF3C5 PHF8 MSH2 HNRNPA1 CEP170 PRPF6 GNGT1 TPX2 AHNAK SCYL2 HSPA2 RFC4 RFC1 TUBGCP3 SHCBP1 PCMTD1 HELLS NPM1 MAD1L1 EFTUD2 MSH6 BTRC HDLBP DCD PRDX6
CDSN TAF9 CCT2 PTBP1 PRPF31 TANC2 PKP3 NCOR2 PCBP2
